PATE2 (Homo sapiens): relations recorded in MSigDB transcription factor motif sets

PATE2 has its expression controlled by HOXA9; MEIS1.